hypophosphatemia
Homo sapiens, Rat Genome Database disease ontology annotations

A phosphorus metabolism disease that is characterized by hypophosphatemia and the symptoms of osteomalacia including bone pain, skeletal deformities and osteoarthritis.

Identifier: DOID:0050336
Synonyms: hypophosphatemias
Parent terms: is a phosphorus metabolism disease
Child terms with annotated genes: hypophosphatemic nephrolithiasis/osteoporosis (3); Hypophosphatemic Rickets (15); Familial Hypophosphatemia (13)
Evidence codes: EXP inferred from experiment; IAGP association of genotype and phenotype; ISO sequence orthology

Genes annotated directly (13):
- ALPL (alkaline phosphatase, biomineralization associated): IAGP from ClinVar PMID:10332035; IAGP from ClinVar PMID:11745997; IAGP from ClinVar PMID:25741868
- CLCN5 (Cl-/H+ antiporter 5): IAGP from ClinVar; IAGP from ClinVar PMID:28492532
- ERCC6 (ERCC excision repair 6, chromatin remodeling factor): IAGP from ClinVar PMID:25741868
- FBN1 (fibrillin 1): IAGP from ClinVar PMID:25741868
- FGF23 (fibroblast growth factor 23): IAGP from ClinVar PMID:25741868
- GATM (glycine amidinotransferase): IAGP from ClinVar PMID:25741868
- GNAS (GNAS complex locus): IAGP from ClinVar PMID:11600516
- NF1 (neurofibromin 1): IAGP from ClinVar PMID:17576681
- NR1I2 (nuclear receptor subfamily 1 group I member 2): EXP from CTD PMID:19898264
- PHEX (phosphate regulating endopeptidase X-linked): IAGP from ClinVar; IAGP from ClinVar PMID:25741868
- PTPN11 (protein tyrosine phosphatase non-receptor type 11): IAGP from ClinVar PMID:11704759
- SLC34A1 (solute carrier family 34 member 1): EXP from CTD PMID:9560283; IAGP from ClinVar PMID:25741868; ISO PMID:19515808; 3 more
- SLC34A3 (solute carrier family 34 member 3): IAGP from ClinVar PMID:24176905

Further genes annotated to more specific terms (10):
BGLAP, SLC5A2, CTNS, FAM20C, DMP1, VDR, ENPP1, PTH, WDR72, NHERF1
